Organism: Saccharomyces cerevisiae S288C
Source: Gene Ontology annotations
Aspect: molecular function
Evidence codes: EXP inferred from experiment; IEA electronic annotation

Genes annotated directly (2):
- PUS9: enables, EXP PMID:25219674; IEA
- RIB2: enables, IEA

GO term: tRNA pseudouridine(32) synthase activity
Catalysis of the reaction: uridine(32) in tRNA = pseudouridine(32) in tRNA.
Identifier: GO:0160151
Parent terms: is a tRNA pseudouridine synthase activity
